# IL9

Organism: Homo sapiens
Source: NetPath, Enrichment Map gene sets

Genes (6):
- STAT5B (signal transducer and activator of transcription 5B)
- TYK2 (tyrosine kinase 2)
- KAT5 (lysine acetyltransferase 5)
- IL9R (interleukin 9 receptor)
- MAPK1 (mitogen-activated protein kinase 1)
- MAPK3 (mitogen-activated protein kinase 3)
